Organism: Mus musculus
Source: Mouse Genome Informatics, Mammalian Phenotype annotations of single-gene genotypes

Genes whose perturbation gives this phenotype (2):
- Cfh (complement component factor h): Cfh<tm1.1Song>/Cfh<tm1.1Song> PMID:28057640
- Plg (plasminogen): Plg<tm1Jld>/Plg<tm1Jld> PMID:8929539

Further genes annotated to more specific terms (7):
- Nos3 (nitric oxide synthase 3, endothelial cell)
- Tusc2 (tumor suppressor 2, mitochondrial calcium regulator)
- Apoe (apolipoprotein E)
- Prdx6 (peroxiredoxin 6)
- Pdgfrb (platelet derived growth factor receptor, beta polypeptide)
- Golm1 (golgi membrane protein 1)
- urehr1

Phenotype: abnormal kidney thrombosis
any anomaly in the formation or presence of one or more thrombi within the blood vessel network of the organ of secretion
Identifier: MP:0011507
Synonyms: kidney thrombi; renal thrombi; renal thrombosis
Parent terms: is a abnormal thrombosis
Child terms with annotated genes: abnormal glomerular capillary thrombosis (7); abnormal kidney venous thrombosis (2)
